Organism: Rattus norvegicus
Source: TransmiR v3, literature

Activated microRNAs (1):
- rno-mir-193b: neurons, ChIP; PMID 37059928

Transcription factor: Gata6 (GATA binding protein 6)
